Organism: Homo sapiens
Source: Harmonizome dataset DISEASES Text-mining Gene-Disease Association Evidence Scores
Set type: disease
Association: gene-disease associations from automated text-mining of biomedical literature
Measurement: association by text-mining

Genes (196):
LMNA, BSCL2, AGPAT2, LEP, LPIN1, INS, ZMPSTE24, EMD, PPARG, LMNB2, CAVIN1, CD4, CARTPT, GZMH, PSMB8, SREBF1, CIDEC, HMGA2, GHRH, LPIN2, INSR, LPIN3, PLIN1, LMNB1, CAV1,
RETN, CNEP1R1, AP1S3, AGPAT1, CTDNEP1, PIK3R1, IGF1, GPAT4, RCE1, NRM, UCP1, DLK1, LBR, EXOSC4, FITM2, AKT2, S100B, POLG, FGF21, APOB, LPL, BANF1, PPARA, APOC3, LEMD3,
ADIG, LDLR, SIK3, RBP4, IL6, ART5, SYNE3, FABP4, ICMT, AP1S1, FBN1, CRABP2, AP1S2, KLF3, POLD1, PPP1R1A, IGFBP3, SCD, SRY, TNF, IL18, ADIPOQ, APOA1, IRS1, C3,
HRAS, GHRL, SLC28A3, MIR346, CAV3, PNPLA2, MIOX, TYROBP, FNTA, LMF1, ISYNA1, PROKR1, DIO2, CRABP1, NAP1L1, LCOR, CD68, WNT10B, CYP3A4, SCARB2, PPOX, FASN, FAT3, ADRB3, PPP1R3C,
CHURC1, FAT2, CD36, YIPF2, PNPLA8, SERPINE1, SUDS3, WRN, PPP1R3A, IL18BP, RANBP1, ACAA2, SUN1, OMA1, GPAM, EBF1, AEBP1, SLC28A2, SH3PXD2B, SCARB1, MYF5, MIR186, NAMPT, G0S2, MATR3,
CRP, WNT10A, AKT1, CFP, MSTN, HGS, ERCC8, PPRC1, UCP2, LEPR, RXRG, KLB, ROBO4, COG2, HADH, GHR, RECQL5, SLC2A4, PCSK1, ADD1, ACVR2B, IGFBP1, RALA, COX4I1, ARR3,
CMAS, SLC28A1, SHBG, PLIN3, GK, EP300, GPC3, ABHD5, UCP3, DGAT2, DIO3, MYOG, SREBF2, PITX2, MIRLET7D, PIR, PCK2, SLC29A3, NR3C1, LIPE, TRIB1, CS, ADIPOR2, GCG, GATA2,
SLC2A1, NUP153, APOE, GSK3A, MIR191, AGL, MC4R, MRTFA, CTH, NHLRC1, SLC16A2, MLXIPL, RXRA, CFD, ENPP1, GNA15, CAPN10, GNA11, THRB, CAPN3, FKTN

Set: lipodystrophy
